Transcription factor: CTCFL (CCCTC-binding factor like)
Species: Homo sapiens
Database: ChEA3 tissue library, liver
Content: genes co-expressed with the factor in samples of this tissue

Co-expressed genes (300):
C8orf34, OPRM1, OLA1P3, EFCAB5, TTC7B, NOS1, CCDC169, CAPS2, CYB5R4, RP11-386I23.1, TTC34, KCNJ6, GADL1, SUCLG2P4, AC008072.1, KIAA2012, PPP5D1P, SLC14A2, LINC02898, CFAP69, LDHAL6CP, CCDC122, SERTAD4BP, EPPIN, RGMA,
TMC2, AL023806.1, DYNAP, RP11-169L17.3, POU5F2, RP11-749H20.3, RGR, POTEC, OR7D2, GLB1L3, KCNV1, BBIP1, PRDM14, AP002962.1, HELB, PRDM7, UNC80, BSND, TEX35, AP4S1, LHFPL5, FAM228B, GPR82, ANKUB1, ZNF471,
CCDC30, CFAP251, FAM221A, IQCF3, RP11-484L7.2, TMEM236, NPAP1, FGF13, CYB5R5, ATP5F1AP10, PDZD9, DELEC1, ANKRD44, INO80C, HTN3, ST8SIA5, LRRC74B, RP11-307A17.2, TEX9, SH2D6, USP8, CCDC83, SLC7A14, NPFFR1, PRLHR,
CTD-2206N4.4, GALR1, RP11-74M13.4, CYP46A1, RP11-402K9.1, RP11-454F8.2, KIR3DX1, CTD-2554C21.2, SYCP1, ZNF519, CPLX4, ZNF780A, RP1-76C18.1, STK33, SULT1C5P, MGAT4EP, CYP4F8, RP11-453N18.1, ALG11, AC000367.1, CLLU1, IGFL4, HYKK, RPS4XP5, ADAM32,
FAAP24, TIGD1, WFDC1, CHRM5, EFCAB3, ZC3H11D, MOBP, SPINK9, DDX53, RP1-217P22.2, RP11-346I3.2, RP11-44F14.1, TBC1D32, C2orf81, HTN1, SHPRH, RP1-290I10.2, CNGB1, NEGR1, MYCBPAP, HTR3B, RP11-484L7.1, RP11-64D22.1, INTU, RP11-618M23.1,
KCNA7, CFAP107, PACRGL, MTRFR, MCF2L2, RP11-455G16.1, ZNF713, RP11-384C12.1, AC073065.3, AIMP1P1, RP5-1063M23.3, REDIC1, SPATA6L, KIAA0825, AC008074.1, MAB21L3, CHP2, SLC24A4, MEIOC, RP11-95J11.1, TSEN2, ZNF670-ZNF695, SLC19A4P, ATP5MGL, TMEM182,
TMEM213, MGAT4C, TPH2, TMEM78, C2CD3, SLC9A4, RP11-440D17.2, CTD-2369P2.10, CNTLN, SHC4, FBXO40, FCRL1, RP11-459D20.1, ZNF382, TCHHL1, DMBT1L1, RP11-44D5.1, EFHC1, RP11-203I2.2, RP11-526A4.1, AL365202.1, STK31, HNRNPA1P54, RP11-97O12.3, PARP11,
ZNF429, AC007040.11, RP11-68I18.2, OPRD1, CCDC144A, RP11-294O2.1, ERVW-1, EFCAB6, XRCC2, RP11-157L3.11, SAG, LINC00680, ADCY2, CARF, TCEANC, USP33, CIBAR2, FLACC1, RP11-176H8.1, CRX, RPL21P4, RP11-21M7.2, RP5-892G5.2, MAS1, TMA16P2,
ZKSCAN8P2, SECISBP2, THUMPD1, TSPAN19, ARHGAP15, ZSCAN30, RP11-31H5.1, AC004076.7, ZIK1P1, RPS6KA5, ZFP91-CNTF, RP11-707O23.5, GOT2P5, XKR4, SCLT1, GRM6, RP11-99A14.1, ZNF396, RPLP1P11, RPL21P135, RP4-701O16.5, KATNAL2, KCNRG, EIF2S2P2, ADAMTSL3,
EPS15P1, KRT126P, ANGPT4, NECTIN4-AS1, TAS2R4, WFDC11, ZNF200, RP11-15G8.1, UBE2F, RPL7L1P10, CCDC90B, RP11-3B7.7, OR11A1, RP11-286N22.8, DDX10, NKAP, FAM186A, LRRTM2, CLEC1B, RP1-267D11.1, FABP7P1, DNAJC24, CLEC3A, PHB1P5, FBXO15,
ANKRD36B, ASB18, NLRP9, CCDC125, RP11-442P12.2, SLC4A1AP, USHBP1, AGBL1, RP5-1000K24.2, CCNYL2, TET2, RAB5CP1, RP11-223J15.2, CCDC18, H2AZP5, RP11-15J10.8, CCDC144BP, LRTOMT, FCRL5, CCDC158, NCOR1, CCNB3P1, RP11-536C10.3, LCLAT1, ZC3H6,
NEMF, RP11-9J18.1, TPTEP1, YAF2, C5orf63, RP11-1016B18.1, MBD5, RP11-253I19.4, ART3, LOC100421166, DHRS4L1, CRACR2A, OR14A16, CMSS1, PCDHA4, RP11-284H12.1, RP11-96F8.1, KIAA0586, KIF6, NTRK3, ECT2L, F2RL3, LUZP6, WDR31, ZNF619
